negative regulation of translation (GO:0017148)
Danio rerio, FishEnrichr library GO Biological Process GeneRIF Predicted zscore

Set type: genes predicted for the term from their co-expression with genes already linked to it

Genes (119):
- actl6a (actin like 6A)
- akap12b (A-kinase anchoring protein 12b)
- alcamb (activated leukocyte cell adhesion molecule b)
- amotl2a (angiomotin like 2a)
- apela (apelin receptor early endogenous ligand)
- aplnrb (apelin receptor b)
- arf1 (ARF GTPase 1)
- arf5 (ADP-ribosylation factor 5)
- asb11 (ankyrin repeat and SOCS box containing 11)
- aspm (assembly factor for spindle microtubules)
- bace2 (beta-secretase 2)
- bmp2b (bone morphogenetic protein 2b)
- brd2a (bromodomain containing 2a)
- ccnd1 (cyclin D1)
- ccne1 (cyclin E1)
- cdc25b (cell division cycle 25B)
- cdh1 (cadherin 1, type 1, E-cadherin (epithelial))
- cdt1 (chromatin licensing and DNA replication factor 1)
- cdx4 (caudal type homeobox 4)
- cenpw (centromere protein W)
- cers2b (ceramide synthase 2b)
- chd7 (chromodomain helicase DNA binding protein 7)
- crabp2b (cellular retinoic acid binding protein 2, b)
- ctcf (CCCTC-binding factor (zinc finger protein))
- ctnna1 (catenin alpha 1)
- cxcr4a (C-X-C motif chemokine receptor 4a)
- cyp26a1 (cytochrome P450 family 26 subfamily A member 1)
- ddx27 (DEAD-box helicase 27)
- ddx39ab (DExD-box helicase 39Ab)
- dhfr (dihydrofolate reductase)
- dhx16 (DEAH-box helicase 16)
- dkc1 (dyskerin pseudouridine synthase 1)
- dld (deltaD)
- dvl2 (dishevelled segment polarity protein 2)
- eftud2 (elongation factor Tu GTP binding domain containing 2)
- eif4ebp3l (eukaryotic translation initiation factor 4E binding protein 3, like)
- elavl1a (ELAV like RNA binding protein 1a)
- ephb4b (eph receptor B4b)
- esco2 (establishment of sister chromatid cohesion N-acetyltransferase 2)
- etv4 (ETS variant transcription factor 4)
- ezh2 (enhancer of zeste 2 polycomb repressive complex 2 subunit)
- fbl (fibrillarin rRNA 2'-O-methyltransferase)
- fermt2 (FERM domain containing kindlin 2)
- fgf3 (fibroblast growth factor 3)
- fgfr1a (fibroblast growth factor receptor 1a)
- foxh1 (forkhead box H1)
- foxi1 (forkhead box i1)
- ftr82 (finTRIM family, member 82)
- fzd7a (frizzled class receptor 7a)
- gna13b (G protein subunit alpha 13b)
- gpc4 (glypican 4)
- gsc (goosecoid)
- gspt1l (G1 to S phase transition 1, like)
- hcfc1a (host cell factor C1a)
- hdac1 (histone deacetylase 1)
- her1 (hairy-related 1)
- her7 (hairy and enhancer of split related-7)
- id1 (inhibitor of DNA binding 1, HLH protein)
- itga5 (integrin subunit alpha 5)
- kri1 (KRI1 homolog)
- lbr (lamin B receptor)
- lft1 (lefty1)
- mapk14a (mitogen-activated protein kinase 14a)
- metap2b (methionyl aminopeptidase 2b)
- mitfa (melanocyte inducing transcription factor a)
- mych (myelocytomatosis oncogene homolog)
- ncaph (non-SMC condensin I complex, subunit H)
- nipblb (NIPBL cohesin loading factor b)
- nop10 (NOP10 ribonucleoprotein homolog (yeast))
- nucleolin (nucleolin multifunctional protein)
- pcna (proliferating cell nuclear antigen)
- pes1 (pescadillo ribosomal biogenesis factor 1)
- pip5k1aa (phosphatidylinositol-4-phosphate 5-kinase, type I, alpha, a)
- plrg1 (pleiotropic regulator 1)
- pmela (premelanosome protein a)
- pou5f3 (POU domain, class 5, transcription factor 3)
- prpf8 (pre-mRNA processing factor 8)
- prps1a (phosphoribosyl pyrophosphate synthetase 1A)
- rac1a (Rac family small GTPase 1a)
- racgap1 (Rac GTPase activating protein 1)
- rap1aa (RAP1A, member of RAS oncogene family a)
- ror2 (receptor tyrosine kinase-like orphan receptor 2)
- ruvbl1 (RuvB-like AAA ATPase 1)
- ruvbl2 (RuvB-like AAA ATPase 2)
- sae1 (SUMO1 activating enzyme subunit 1)
- sall4 (spalt-like transcription factor 4)
- sfrp1a (secreted frizzled-related protein 1a)
- slc16a1b (solute carrier family 16 member 1b)
- slc24a5 (solute carrier family 24 member 5)
- slc39a10 (solute carrier family 39 member 10)
- slc43a1a (solute carrier family 43 member 1a)
- slc45a2 (solute carrier family 45 member 2)
- smarca4a (SWI/SNF related BAF chromatin remodeling complex subunit ATPase 4a)
- smo (smoothened, frizzled class receptor)
- snai1a (snail family zinc finger 1a)
- snu13b (SNU13 homolog, small nuclear ribonucleoprotein b (U4/U6.U5))
- snw1 (SNW domain containing 1)
- sox11b (SRY-box transcription factor 11b)
- sox19a (SRY-box transcription factor 19a)
- sox3 (SRY-box transcription factor 3)
- sp5l (Sp5 transcription factor-like)
- ssrp1a (structure specific recognition protein 1a)
- stm (starmaker)
- szl (sizzled)
- tbx16 (T-box transcription factor 16)
- tbxta (T-box transcription factor Ta)
- tdgf1 (teratocarcinoma-derived growth factor 1)
- tor1 (torsin family 1)
- tspan36 (tetraspanin 36)
- ttk (ttk protein kinase)
- utp25 (UTP25 small subunit processor component)
- vangl2 (VANGL planar cell polarity protein 2)
- vgll4l (vestigial like 4 like)
- vox (ventral homeobox)
- vrtn (vertebrae development associated)
- wee1 (WEE1 G2 checkpoint kinase)
- wnt11 (wingless-type MMTV integration site family, member 11)
- wnt5b (wingless-type MMTV integration site family, member 5b)
- ybx1 (Y box binding protein 1)
